Organism: Candida tropicalis MYA-3404
Source: Gene Ontology annotations
Aspect: biological process
Evidence codes: IEA electronic annotation

Genes annotated directly: acts upstream of or within, IEA (9):
CHS1 CHS2 CHS3 CHS4 CHS7 CHS8 GFA1 HXK1 TPK1

GO term: chitin biosynthetic process
The chemical reactions and pathways resulting in the formation of chitin, a linear polysaccharide consisting of beta-(1->4)-linked N-acetyl-D-glucosamine residues.
Identifier: GO:0006031
Synonyms: beta-1,4-linked N-acetylglucosamine biosynthesis; beta-1,4-linked N-acetylglucosamine biosynthetic process; chitin anabolism; chitin biosynthesis; chitin formation; chitin synthesis
Parent terms: is a aminoglycan biosynthetic process; is a chitin metabolic process; is a glucosamine-containing compound biosynthetic process
